Lisuride
Homo sapiens, Harmonizome dataset HMDB Metabolites of Enzymes

Link: http://www.hmdb.ca/metabolites/HMDB14727
Set type: metabolite
Association: protein-metabolite associations by manual literature curation
Measurement: association by literature curation

Genes (16):
ADRA2C, DRD5, HTR1D, HTR1B, DRD2, ADRA2A, DRD1, HTR1A, DRD3, CYP3A4, HTR2B, HTR2A, CYP2D6, HTR2C, ADRA2B, DRD4
